OTOR (Homo sapiens): relations recorded in curated interaction databases

OTOR interacts with ADAM10 (IntAct) [PMID 25036101]; FAM209A (IntAct/BioGRID) [PMID 32296183].